Organism: Mus musculus
Source: Mouse Genome Informatics, Mammalian Phenotype annotations of single-gene genotypes

Genes whose perturbation gives this phenotype (3):
- Dnah11 (dynein, axonemal, heavy chain 11): Dnah11<iv>/Dnah11<iv> PMID:1638728
- Fgf10 (fibroblast growth factor 10): Fgf10<tm1Ska>/Fgf10<tm1Ska> PMID:16687131
- Tmem94 (transmembrane protein 94): Tmem94<em1Mcvm>/Tmem94<em1Mcvm> PMID:30526868

Further genes annotated to more specific terms (1):
Gja5

Phenotype: abnormal heart atrium auricular region morphology
any structural anomaly of the small conical pouch projections located on the upper anterior portion of each atrium of the heart
Identifier: MP:0010489
Synonyms: abnormal atrial appendage morphology; abnormal atrial auricles; abnormal auricle of atria morphology; abnormal auricular appendix
Parent terms: is a abnormal heart atrium morphology
Child terms with annotated genes: bifid atrial appendage (1)
